WAARDENBURG SYNDROME, TYPE 4A
Homo sapiens, DisGeNET, curated associations

UMLS: C1848519
Class: Disease or Syndrome

Associated genes (4):
- EDNRB (endothelin receptor type B): score 1.00; CLINGEN, CTD, GENOMICS_ENGLAND, ORPHANET, UNIPROT; 11 papers
- EDN3 (endothelin 3): score 0.56; CTD, ORPHANET; 4 papers
- SOX10 (SRY-box transcription factor 10): score 0.50; ORPHANET; 2 papers
- MITF (melanocyte inducing transcription factor): score 0.31; ORPHANET; 1 papers
